Organism: Homo sapiens
Source: miEAA, GO Annotations indirect mature

microRNAs (206):
hsa-miR-526b-3p, hsa-miR-375-3p, hsa-miR-302d-5p, hsa-miR-6133, hsa-miR-568, hsa-miR-6770-5p, hsa-miR-744-3p, hsa-miR-3180-5p, hsa-miR-4772-3p, hsa-miR-1253, hsa-miR-564, hsa-miR-196b-5p, hsa-miR-6761-5p, hsa-miR-6758-5p, hsa-miR-6791-3p, hsa-miR-5701, hsa-miR-3150b-3p, hsa-miR-106a-5p, hsa-miR-4796-3p, hsa-miR-6511a-3p, hsa-miR-6862-3p, hsa-miR-4520-3p, hsa-miR-5001-3p, hsa-miR-4284, hsa-miR-1295b-5p,
hsa-miR-891b, hsa-miR-1915-3p, hsa-miR-367-3p, hsa-miR-1468-3p, hsa-miR-548x-5p, hsa-miR-548aj-5p, hsa-miR-519b-3p, hsa-miR-93-5p, hsa-miR-5698, hsa-miR-4323, hsa-miR-6865-3p, hsa-miR-1200, hsa-miR-141-3p, hsa-miR-1912-3p, hsa-miR-4516, hsa-miR-1304-3p, hsa-miR-4723-5p, hsa-miR-6511b-3p, hsa-miR-4756-5p, hsa-miR-7977, hsa-miR-8063, hsa-miR-302e, hsa-miR-6891-5p, hsa-miR-20a-5p, hsa-miR-383-5p,
hsa-miR-519d-3p, hsa-miR-6720-5p, hsa-miR-98-5p, hsa-miR-6797-3p, hsa-miR-7703, hsa-miR-1321, hsa-miR-338-3p, hsa-miR-181b-5p, hsa-miR-302a-3p, hsa-miR-6757-3p, hsa-miR-6739-3p, hsa-miR-5589-3p, hsa-miR-6849-3p, hsa-miR-6890-3p, hsa-miR-3175, hsa-miR-331-5p, hsa-miR-92a-3p, hsa-miR-20b-5p, hsa-miR-383-3p, hsa-miR-6076, hsa-miR-6512-3p, hsa-miR-519a-3p, hsa-miR-6746-5p, hsa-miR-664a-5p, hsa-miR-5703,
hsa-miR-140-5p, hsa-miR-203a-3p, hsa-let-7b-5p, hsa-miR-519c-3p, hsa-miR-6509-5p, hsa-miR-363-3p, hsa-miR-4638-5p, hsa-miR-128-3p, hsa-miR-765, hsa-miR-548ax, hsa-miR-3074-5p, hsa-miR-6831-5p, hsa-miR-199b-5p, hsa-miR-106b-5p, hsa-miR-3185, hsa-miR-891a-5p, hsa-miR-4306, hsa-miR-548aw, hsa-miR-942-3p, hsa-miR-548f-5p, hsa-miR-6870-5p, hsa-miR-520a-3p, hsa-miR-429, hsa-miR-7850-5p, hsa-miR-4530,
hsa-miR-200b-3p, hsa-miR-4800-3p, hsa-miR-3609, hsa-miR-7-5p, hsa-miR-4784, hsa-miR-7156-5p, hsa-miR-200c-3p, hsa-miR-1825, hsa-miR-4644, hsa-miR-6836-3p, hsa-miR-6771-5p, hsa-miR-544b, hsa-miR-1229-3p, hsa-miR-6129, hsa-miR-7111-5p, hsa-miR-7152-5p, hsa-miR-25-3p, hsa-miR-181a-5p, hsa-miR-6840-3p, hsa-miR-4794, hsa-miR-4520-2-3p, hsa-miR-6127, hsa-miR-4772-5p, hsa-miR-373-3p, hsa-miR-154-5p,
hsa-miR-944, hsa-miR-1249-5p, hsa-miR-2054, hsa-miR-4728-5p, hsa-miR-6760-5p, hsa-miR-6829-3p, hsa-miR-1-3p, hsa-miR-200a-3p, hsa-miR-548ah-5p, hsa-miR-6794-5p, hsa-miR-6797-5p, hsa-miR-520b-3p, hsa-miR-4684-3p, hsa-miR-520e-3p, hsa-miR-520d-3p, hsa-miR-5693, hsa-miR-4325, hsa-miR-4529-3p, hsa-miR-6778-3p, hsa-miR-302b-3p, hsa-miR-889-5p, hsa-miR-378a-5p, hsa-miR-6764-5p, hsa-miR-4324, hsa-miR-24-3p,
hsa-miR-1307-3p, hsa-miR-6785-5p, hsa-miR-603, hsa-miR-4699-5p, hsa-miR-4739, hsa-miR-8485, hsa-miR-4531, hsa-miR-6741-3p, hsa-miR-302c-3p, hsa-miR-6077, hsa-miR-6731-5p, hsa-miR-425-3p, hsa-miR-6784-3p, hsa-miR-183-5p, hsa-miR-4273, hsa-miR-4434, hsa-miR-6130, hsa-miR-6873-5p, hsa-miR-4510, hsa-miR-3620-3p, hsa-miR-2115-3p, hsa-miR-372-3p, hsa-miR-4726-3p, hsa-miR-6856-5p, hsa-miR-4698,
hsa-miR-302d-3p, hsa-miR-92b-3p, hsa-miR-4716-3p, hsa-miR-135a-5p, hsa-miR-3173-3p, hsa-miR-6883-5p, hsa-miR-302b-5p, hsa-miR-943, hsa-miR-199a-5p, hsa-miR-8085, hsa-miR-891a-3p, hsa-miR-4802-3p, hsa-miR-1183, hsa-miR-17-5p, hsa-miR-185-5p, hsa-miR-135b-5p, hsa-miR-526b-5p, hsa-miR-106a-3p, hsa-miR-3189-5p, hsa-miR-181c-5p, hsa-miR-32-5p, hsa-miR-196a-5p, hsa-miR-4293, hsa-miR-548ao-5p, hsa-miR-548g-5p,
hsa-miR-149-3p, hsa-miR-124-3p, hsa-miR-4720-3p, hsa-miR-3927-3p, hsa-miR-892b, hsa-miR-520c-3p

microRNA set: regulation of antimicrobial humoral response (GO:0002759)
